# Muscle contraction

Organism: Homo sapiens
Source: Harmonizome dataset Reactome Pathways 2024
Set type: pathway
Association: protein-pathway associations from curated pathways
Measurement: association by literature curation

A process in which force is generated within muscle tissue, resulting in a change in muscle geometry. Force generation involves a chemo-mechanical energy conversion step that is carried out by the actin/myosin complex activity, which generates force through ATP hydrolysis. (Gene Ontology, GO_0006936)

Genes (203):
ABCC9, ACTA1, ACTA2, ACTC1, ACTG2, ACTN2, ACTN3, AHCYL1, AKAP9, ALDH2, ANXA1, ANXA2, ANXA6, ASPH, ATP1A1, ATP1A2, ATP1A3, ATP1A4, ATP1B1, ATP1B2, ATP1B3, ATP2A1, ATP2A2, ATP2A3, ATP2B1,
ATP2B2, ATP2B3, ATP2B4, CACNA1C, CACNA1G, CACNA1H, CACNA1I, CACNA2D2, CACNB1, CACNB2, CACNG4, CACNG6, CACNG7, CACNG8, CALD1, CALM1, CAMK2A, CAMK2B, CAMK2D, CAMK2G, CASQ1, CASQ2, CAV3, CES1, CLIC2,
CORIN, DES, DMD, DMPK, DYSF, FGF11, FGF12, FGF13, FGF14, FKBP1B, FXYD1, FXYD2, FXYD3, FXYD4, FXYD6, FXYD7, GATA4, GUCY1A1, GUCY1A2, GUCY1B1, HIPK1, HIPK2, ITGA1, ITGB5, ITPR1,
ITPR2, ITPR3, KAT2B, KCNA5, KCND1, KCND2, KCND3, KCNE1, KCNE2, KCNE3, KCNE4, KCNE5, KCNH2, KCNIP1, KCNIP2, KCNIP3, KCNIP4, KCNJ11, KCNJ12, KCNJ14, KCNJ2, KCNJ4, KCNK1, KCNK10, KCNK12,
KCNK13, KCNK15, KCNK16, KCNK17, KCNK18, KCNK2, KCNK3, KCNK4, KCNK5, KCNK6, KCNK7, KCNK9, KCNQ1, LMOD1, MME, MYBPC1, MYBPC2, MYBPC3, MYH11, MYH3, MYH6, MYH8, MYL1, MYL10, MYL11,
MYL12A, MYL12B, MYL2, MYL3, MYL4, MYL5, MYL6, MYL6B, MYL7, MYL9, MYLK, NEB, NKX2-5, NOS1, NPPA, NPPC, NPR1, NPR2, ORAI1, ORAI2, PAK1, PAK2, PDE5A, PLN, PRKACA,
PXN, RANGRF, RYR1, RYR2, RYR3, SCN10A, SCN11A, SCN1A, SCN1B, SCN2A, SCN2B, SCN3A, SCN3B, SCN4A, SCN4B, SCN5A, SCN7A, SCN8A, SCN9A, SLC8A1, SLC8A2, SLC8A3, SLN, SORBS1, SORBS3,
SRI, STIM1, TBX5, TCAP, TLN1, TMOD1, TMOD2, TMOD3, TMOD4, TNNC1, TNNC2, TNNI1, TNNI2, TNNI3, TNNT1, TNNT2, TNNT3, TPM1, TPM2, TPM3, TPM4, TRDN, TRIM72, TRPC1, TTN,
VCL, VIM, WWTR1

Link: https://reactome.org/PathwayBrowser/#/R-HSA-397014
